Gene list: histone lysine methylation
Species: Homo sapiens
Database: Harmonizome dataset GO Biological Process Annotations 2015
Description: The modification of a histone by addition of a methyl group to a lysine residue. (Gene Ontology, GO_0034968)
Link: http://amigo.geneontology.org/amigo/term/GO:0034968
Set type: biological process

Genes (58):
ARID4A, ARID4B, ASH1L, ASH2L, BAZ2A, CHD5, CTR9, CXXC1, DNAAF10, DOT1L, DPY30, EHMT1, EHMT2, EZH1, EZH2, KDM3A, KDM6A, KMT2A, KMT2B, KMT2C, KMT2D, KMT2E, KMT5A, KMT5B, KMT5C,
MEN1, NSD1, NSD2, NSD3, OGT, PAXIP1, PRDM2, PRDM5, PRDM6, PRDM7, PRDM8, PRDM9, RBBP5, RTF1, SETD1A, SETD1B, SETD2, SETD3, SETD7, SETDB1, SETDB2, SETMAR, SKIC8, SMYD1, SMYD2,
SMYD3, SUV39H1, SUV39H2, TET2, TET3, WDR5, WDR82, ZNF335
